Transcription factor: ZNF396 (zinc finger protein 396)
Species: Homo sapiens
Database: ChEA3 tissue library, cervix
Content: genes co-expressed with the factor in samples of this tissue

Co-expressed genes (300):
BATF, RPL24P8, AC110926.4, TRAT1, NDST3, SLC7A9, MEFV, RASGRP4, CTB-167G5.6, TMEM163, RP11-631M6.2, KCNMB3, RENBP, CYP3A43, CABP7, NAMPTP1, SRGN, FBXO6, MMP12, RP11-231P20.2, CKLF, LRRC34, DNAJC28, SLC16A10, GLRX,
MLANA, SYTL3, PILRA, ALOX5AP, RGS2, RP11-157G21.2, SLC19A4P, RP11-687F6.4, IRAG2, CGRRF1, SIGLEC15, COQ10B, CREM, CAPS, LCTL, CYRIA, RAMAC, SULT1C4, AC005176.2, HLA-DOB, AMZ2P1, PDCL3, PLAUR, CLEC2B, RP11-120B7.1,
FASLG, DNASE1L3, CH17-60O17.11, IGHVII-44-2D, ISLR2, SH2D1A, ITM2A, GPR171, ACER1, S100B, CCDC152, LGALS4, EVI2B, RP5-859M6.1, RGS18, EREG, SLC9A4, APOBEC3A, ZRSR2, CASS4, CD53, C1QTNF2, FERMT3, IFNGR1, NR1I3,
SERPINB9, CXCR2P1, LILRA5, RABGEF1, CCL3, ADGRE3, MNDA, AL592183.1, SLAMF1, CWC25, AC016712.1, CNPY1, ADAMDEC1, SELENOK, ZNF665, GPR18, CIRSR, MAP3K13, TLR10, PPP1R17, ATP5MGL, RNASET2, RP11-9D8.1, TMEM71, ZNF662,
GPR141, RPL10P5, ST8SIA4, LILRB2, AIM2, MARCHF1, VNN3P, CMTM7, KLRB1, VPS29, TMEM35B, NCALD, TMEM130, RNF13, LAMTOR3, CYTIP, STAT4, PIGP, SLAMF6, RGS10, LITAF, C2orf81, GCA, CARD16, RPL3P12,
TREM1, CDH17, RPS5P2, RP11-382D8.5, OR13I1P, SDCBP, RGS1, CD48, PTPRC, FCGR2B, GMFB, GK, PARVG, ATP6V1C2, AC019181.3, IL1R2, RD3, CKLF-CMTM1, SAMSN1, SVOP, BIN2, THEMIS2, CLEC7A, H3-3B, HCLS1,
CD86, SERPINA1, MRPS18C, GPM6A, ATAD3C, EVI2A, AQP9, COXFA4L3, RPL21P44, DEFA1, ARSK, GPR84, ACBD7, TYROBP, RPL7P50, RP11-386I23.1, RUBCNL, MYL12A, SAT1, GPR65, FPR1, DYNLT1, GMFG, MS4A4A, CASP1,
LCP1, HIKESHI, CH17-8C20.5, FYB1, IL7R, CCDC28A, FCAR, STARD3NL, CCNH, TBK1, GPR132, NCF4, LILRA6, TASL, NPL, TNFSF13B, RP11-691N7.6, G0S2, HSCB, GPR183, IL17A, CTSW, MAEA, CALCRL, MYO15A,
SDS, B2M, CXCL14, RPL3P4, PLEKHA3, WDR31, KCNJ2, CFAP221, TRIM13, CD69, CD22, MIOX, RP11-1046B16.1, CXCL16, MTRNR2L3, ODAPH, BLOC1S2, RPL21P116, ITK, ASAH1, MS4A6A, PTGS2, HAMP, LCMT2, CASP4,
OSM, MRPL33, RP11-209M4.1, SHOC2, CTB-63M22.1, FGD2, PINLYP, GBP5, STMP1, SLITRK2, BTBD19, CTC-338M12.13, RP11-229M1.2, LIMS1, ARHGAP25, CSF3R, LCP2, C1orf167, HMGCL, IL2RA, CTSS, ATP6V0D2, PRRG3, TET2, CTC-281F24.3,
LY96, CD3D, MRPL18, Z97634.3, COMMD6, ZNF713, RPL3P13, AIF1, CCL3L3, DIRAS2, BMPR1B, CD28, LYZ, IGSF6, RILPL2, DACH2, ARHGAP15, TANK, HCST, DNAJC5B, ZNF880, IL1RN, CYSTM1, SRP19, OR7D2,
NLRP3, SLC15A3, ZNF215, TMEM176A, IGDCC3, RPL21P18, CTD-2521M24.4, BCL2A1, TNFAIP6, ATP5PF, ITGAX, ZNF273, ZPR1, SIGLEC14, ZMAT5, RP11-771F20.1, PLEK, UBE2B, TLR4, DAPP1, MARCHF3, INGX, NMI, CD14, LST1
